Organism: Homo sapiens
Source: ChEA3 tissue library, osteoblast
Content: genes co-expressed with the factor in samples of this tissue

Co-expressed genes (299):
ATP6V0A1, ASAH1, CD36, PPFIA1, TIMM8AP1, HDAC9, NLRP10, MYO1D, TMEM178B, TRPV2, HRK, CTSK, TAOK3, GNPTAB, CPED1, DEPTOR, PNPLA3, ANKRD30B, FTCDNL1, FNIP2, HSD17B6, TANGO2, GNS, GBA1, CYB5R1,
RHOT1P1, EPG5, DNAI3, CIMAP3, HEXB, DNASE2, PLEKHM1, ZNF229, CACNA2D1, OSTM1, VPS53, GM2A, BANK1, FAP, CYLD, VPS41, ATP6V1C1, ALS2, BACE2, RP11-240G22.1, CHAD, MFAP3L, DPP4, PSEN2, HPS5,
ATP6V1H, NPAS1, EGFLAM, FAM117A, ANKRD30BP1, RHOQ, GLMP, SLC25A30, GAS6, GALNT5, DUSP3, ATP13A3, ATP6V1A, CTNS, TPST2, VDR, LRRC32, ANKRD20A5P, EPAS1, VAC14, RENBP, RNLS, AOPEP, SLC31A2, TMEM127,
SLC38A7, PLEKHH2, LACTB, ENPP5, PPM1K, CRYM, SLC11A2, SAMD12, LINC02881, OPTN, CPEB4, LAMP2, PALM2AKAP2, BHLHE41, PCDHGA4, CXADRP3, RPEP6, FAM231D, VPS26C, TMEM150A, SGIP1, RP11-757O6.6, DNAJC6, APOL1, SNTB1,
WWP2, HHIPL1, SMYD3, PIK3IP1, TMEM255B, SLC9A7, CARD6, CCN3, NAV3, STARD13, USP32, NALF1, KLF17P2, RETSAT, NLRP1, ARMC9, STARD5, DUXAP8, IL34, WIPI1, HFE, ZNF468, CD80, TIGD6, TTC8,
PLPP7, TGFBRAP1, THBS1, TNFSF18, ARSG, NDFIP2, EFHD1, KLHL3, GOLGB1, ATP6V1B2, CYB561A3, SYT12, PKD2, DUXAP9, PRNP, TSPYL1, SNPH, HKDC1, FUCA1, CCDC158, SPRING1, TSC1, ATP10D, PDGFA, AMZ1,
EEIG1, GALNT11, ANKRD1, MT-ND6, JHY, DIPK1A, SIL1, RRAGD, NAGLU, MT-ND5, MROH1, ZNF365, SLC46A1, CYP4F35P, DAB2, SNX25, GLB1L, OSTN, AC073135.7, SEPTIN14P13, SEPTIN14P3, SEPT14P9, PBLD, TMEM63B, IGF2R,
MGAM, TUT7, MANBA, KIF13A, EXTL1, TMEM229B, STAT4, JCAD, SLC22A23, TMEM192, NFASC, FRY, GPR137B, CTTN, WDR37, FEM1AP2, RP11-494K3.2, LRRC37B, LYNX1, RP11-341G5.2, DNAH5, INKA2, SLC7A14, KIAA1549, HOXC8,
CTD-2028E8.1, ZNF106, KCNK15, ATOSA, TPP1, TK2, KCTD20, ABI3BP, TMEM231, SERINC3, WASHC5, ACOT1, ABAT, MFSD11, CTLA4, RMDN2, CHMP2B, ATP8B1, FLVCR2, TP63, SCPEP1, FIG4, PLCB4, DYRK3, TCAF1,
EPDR1, NFAT5, CTSB, SPATA13, FTH1P6, OSBPL8, UVRAG, MOSPD1, NAP1L2, AFF1, PFKFB2, ATP6V0E1, TACR2, ZNF175, DHDDS, ITGB2, SC5D, DORIP1, SLC35F5, CD4, LRRC2, TRIM38, GPNMB, RAB29, SCARB2,
AL589743.1, HEPH, DDO, KIF16B, SLC37A1, CPNE7, CIPC, FAM3C2P, NCOA3, TMEM144, GLS, ENTHD1, ROS1, ZFAND5, SLITRK4, LYST, CCN6, SLC18B1, HHAT, PRRG1, CRIM1, MT-ATP8, DDX60L, MAST3, LGALS3BP,
ITPR2, SMCO3, NTNG2, SEC22B, LARP4, CREG1, MT-ND4L, NSF, KRTAP1-5, ADAMTS7, PLBD2, PHTF1, RP11-496I2.5, ARHGEF10L, ITGA3, CEACAMP7, TLR3, ABCA1, RNF141, MMP11, INA, CERT1, MSR1, SCN8A

Transcription factor: STAT1 (signal transducer and activator of transcription 1)
